Organism: Homo sapiens
Source: Human Protein Atlas

Genes (431):
- TRAV29DV5: (group enriched, 124.3 nTPM)
- TRBV12-3: (group enriched, 46.2 nTPM)
- TRBV27: (group enriched, 95.1 nTPM)
- CEP70: (group enriched, 1.3 nTPM)
- FAM167B: (immune cell enhanced, 1.7 nTPM)
- HPGD: (group enriched, 45.1 nTPM)
- TRAJ49: (group enriched, 362.0 nTPM)
- GRAP2 (GRB2 related adaptor protein 2): (group enriched, 35.1 nTPM)
- UBE2C: (immune cell enhanced, 8.2 nTPM)
- TRBV11-3: (group enriched, 10.2 nTPM)
- TRBV14: (group enriched, 27.2 nTPM)
- TRAJ27: (group enriched, 157.5 nTPM)
- PRG4: (immune cell enriched, 1.2 nTPM)
- TYMS: (immune cell enhanced, 14.1 nTPM)
- CHST7: (immune cell enhanced, 18.6 nTPM)
- H1-1: (immune cell enhanced, 1.7 nTPM)
- TRAJ21: (immune cell enhanced, 109.0 nTPM)
- SLC16A10 (solute carrier family 16 member 10): (immune cell enhanced, 1.6 nTPM)
- CCNE2: (immune cell enhanced, 5.2 nTPM)
- CCNB2: (immune cell enriched, 22.7 nTPM)
- MUC1: (immune cell enhanced, 1.2 nTPM)
- SIT1: (group enriched, 354.3 nTPM)
- PCSK1N: (group enriched, 1.8 nTPM)
- TPX2: (immune cell enhanced, 8.1 nTPM)
- GLB1L3: (group enriched, 1.5 nTPM)
- TRAJ50: (immune cell enhanced, 72.6 nTPM)
- TRAV3: (group enriched, 113.1 nTPM)
- CD80 (CD80 molecule): (immune cell enhanced, 1.3 nTPM)
- BEX3: (immune cell enhanced, 137.6 nTPM)
- PRDM1: (group enriched, 29.2 nTPM)
- SLC16A1: (immune cell enhanced, 6.2 nTPM)
- TRAV38-1: (group enriched, 71.8 nTPM)
- SEMA3G: (immune cell enriched, 1.4 nTPM)
- GATA3: (group enriched, 51.4 nTPM)
- SLC25A42: (group enriched, 1.7 nTPM)
- CD96: (group enriched, 47.4 nTPM)
- GALM: (immune cell enhanced, 68.5 nTPM)
- TROAP: (immune cell enhanced, 8.7 nTPM)
- TRBV13: (group enriched, 20.9 nTPM)
- TRAJ54: (group enriched, 173.3 nTPM)
- TRAJ29: (group enriched, 187.5 nTPM)
- TNFRSF9: (group enriched, 18.6 nTPM)
- KIF2C: (immune cell enhanced, 2.9 nTPM)
- IL32: (immune cell enhanced, 4640.3 nTPM)
- SELP: (immune cell enhanced, 8.8 nTPM)
- TRAV4 (T cell receptor alpha variable 4): (group enriched, 168.5 nTPM)
- LNP1: (immune cell enhanced, 1.4 nTPM)
- SH2D1A: (group enriched, 103.3 nTPM)
- MAL: (group enriched, 234.3 nTPM)
- FOXB1: (immune cell enriched, 1.1 nTPM)
- ZWINT: (immune cell enhanced, 17.0 nTPM)
- TJP3: (group enriched, 3.8 nTPM)
- CD247: (group enriched, 242.5 nTPM)
- TRBJ2-1: (immune cell enhanced, 1690.7 nTPM)
- TRBJ1-5: (group enriched, 848.1 nTPM)
- TRAJ6: (group enriched, 265.1 nTPM)
- TRAV5: (group enriched, 81.7 nTPM)
- HSPA12A: (group enriched, 1.0 nTPM)
- PHF19: (group enriched, 31.5 nTPM)
- KIF21A: (group enriched, 2.2 nTPM)
- CCNA2: (immune cell enhanced, 3.2 nTPM)
- PHLPP1: (group enriched, 1.3 nTPM)
- ITK: (group enriched, 70.2 nTPM)
- TSHR: (group enriched, 6.9 nTPM)
- TRAV30: (group enriched, 42.5 nTPM)
- UTS2: (immune cell enriched, 45.4 nTPM)
- TRAV8-1 (T cell receptor alpha variable 8-1): (group enriched, 54.6 nTPM)
- TRAJ13: (group enriched, 126.6 nTPM)
- PLCL1: (immune cell enhanced, 1.4 nTPM)
- TRAJ28: (immune cell enhanced, 138.8 nTPM)
- CTNNAL1: (immune cell enhanced, 6.5 nTPM)
- PI16: (immune cell enhanced, 66.3 nTPM)
- MLF1: (immune cell enhanced, 8.8 nTPM)
- TRAJ53: (group enriched, 147.4 nTPM)
- TRAJ52: (immune cell enhanced, 167.6 nTPM)
- TRAV16: (immune cell enhanced, 58.3 nTPM)
- TOX: (immune cell enhanced, 36.7 nTPM)
- SLC14A1: (immune cell enhanced, 4.1 nTPM)
- TOP2A: (immune cell enhanced, 2.4 nTPM)
- TRBJ2-5: (immune cell enhanced, 1105.0 nTPM)
- TRAV2: (immune cell enhanced, 41.0 nTPM)
- DENND2D: (group enriched, 79.7 nTPM)
- IFITM1: (group enriched, 1950.8 nTPM)
- SLFN5 (schlafen family member 5): (group enriched, 69.0 nTPM)
- TRAV12-2: (group enriched, 143.7 nTPM)
- PPP2R2B: (group enriched, 3.4 nTPM)
- TRAJ44: (group enriched, 193.3 nTPM)
- TRAV10: (group enriched, 59.6 nTPM)
- NPDC1 (neural proliferation, differentiation and control 1): (group enriched, 15.9 nTPM)
- P2RX7: (group enriched, 1.4 nTPM)
- CD3E: (group enriched, 427.4 nTPM)
- TRAV8-2: (group enriched, 191.1 nTPM)
- TRAV12-1: (group enriched, 194.7 nTPM)
- FAM241B: (group enriched, 7.8 nTPM)
- CCR4: (immune cell enriched, 60.8 nTPM)
- CDCA3: (immune cell enhanced, 4.3 nTPM)
- APOBEC3H: (group enriched, 12.0 nTPM)
- LAIR2: (group enriched, 49.6 nTPM)
- SMIM35: (immune cell enhanced, 1.6 nTPM)
- OGN: (immune cell enriched, 1.7 nTPM)
- TNFRSF4: (group enriched, 31.0 nTPM)
- TRBV25-1 (T cell receptor beta variable 25-1): (group enriched, 25.9 nTPM)
- TRAJ20: (group enriched, 225.5 nTPM)
- TRBJ1-4: (immune cell enhanced, 294.5 nTPM)
- TRAV14DV4: (group enriched, 42.8 nTPM)
- TRIB2 (tribbles pseudokinase 2): (immune cell enhanced, 48.7 nTPM)
- UBASH3A: (group enriched, 28.0 nTPM)
- TRAV26-2: (group enriched, 66.5 nTPM)
- NUSAP1: (group enriched, 7.7 nTPM)
- RGPD2: (immune cell enriched, 9.8 nTPM)
- BOLL: (immune cell enriched, 1.5 nTPM)
- MPRIP: (immune cell enhanced, 61.0 nTPM)
- LRRC32: (immune cell enhanced, 2.2 nTPM)
- ARHGEF5: (immune cell enhanced, 1.8 nTPM)
- TRAV38-2DV8: (group enriched, 228.3 nTPM)
- TRAV41 (T cell receptor alpha variable 41): (immune cell enhanced, 71.3 nTPM)
- ZNF365: (group enriched, 5.9 nTPM)
- ZC2HC1A: (immune cell enhanced, 19.8 nTPM)
- GRAMD2B: (group enriched, 2.4 nTPM)
- IL2RA: (group enriched, 271.0 nTPM)
- CCR8: (immune cell enriched, 25.8 nTPM)
- RASGRP1: (immune cell enhanced, 4.8 nTPM)
- SLAMF1: (immune cell enhanced, 49.0 nTPM)
- TRAV12-3: (immune cell enhanced, 257.5 nTPM)
- TRBV7-7: (group enriched, 10.1 nTPM)
- PNPLA7: (immune cell enhanced, 1.2 nTPM)
- PDCD1: (group enriched, 4.3 nTPM)
- ATP8B2: (immune cell enhanced, 4.9 nTPM)
- BIRC5: (immune cell enhanced, 14.1 nTPM)
- ACTG2: (immune cell enriched, 8.6 nTPM)
- ITM2A: (group enriched, 168.4 nTPM)
- TRAF1: (immune cell enhanced, 13.0 nTPM)
- TRAJ18: (group enriched, 105.3 nTPM)
- LOC728743: (group enriched, 3.9 nTPM)
- KRTCAP3: (group enriched, 4.4 nTPM)
- NMT2: (group enriched, 29.5 nTPM)
- ICA1: (immune cell enriched, 30.0 nTPM)
- GPSM2: (group enriched, 1.6 nTPM)
- RTKN2: (immune cell enriched, 16.7 nTPM)
- TRBV5-6: (group enriched, 66.3 nTPM)
- TRBV5-1: (immune cell enhanced, 296.4 nTPM)
- AURKB: (immune cell enhanced, 7.9 nTPM)
- TRAJ37: (group enriched, 184.4 nTPM)
- TRAJ47: (group enriched, 133.4 nTPM)
- TTC39C: (immune cell enhanced, 115.6 nTPM)
- GPR19: (immune cell enhanced, 6.4 nTPM)
- TRBV6-1: (immune cell enhanced, 74.4 nTPM)
- TRBV18: (immune cell enhanced, 102.3 nTPM)
- LIME1: (group enriched, 691.2 nTPM)
- TRAJ24: (group enriched, 95.7 nTPM)
- TRBV11-1: (group enriched, 25.7 nTPM)
- CD226: (group enriched, 11.3 nTPM)
- CDK1: (immune cell enhanced, 3.4 nTPM)
- TAFA1: (group enriched, 2.8 nTPM)
- RGCC: (immune cell enhanced, 91.1 nTPM)
- TRBV7-1: (immune cell enhanced, 2.8 nTPM)
- TRBV6-6: (immune cell enhanced, 81.7 nTPM)
- CAMK4: (group enriched, 21.3 nTPM)
- TRAJ10: (group enriched, 230.0 nTPM)
- TRBV9: (group enriched, 27.3 nTPM)
- TRAV9-2: (group enriched, 352.1 nTPM)
- IRF4: (group enriched, 5.9 nTPM)
- TRIM16 (tripartite motif containing 16): (immune cell enriched, 44.9 nTPM)
- TRBV3-1: (group enriched, 99.9 nTPM)
- TPO: (group enriched, 1.2 nTPM)
- ENSG00000289723: (group enriched, 20.8 nTPM)
- CD6: (group enriched, 25.5 nTPM)
- CD4: (group enriched, 154.9 nTPM)
- TRBV29-1: (group enriched, 178.9 nTPM)
- CHEK1: (immune cell enhanced, 6.5 nTPM)
- SARDH: (group enriched, 8.5 nTPM)
- TRAJ17: (immune cell enhanced, 148.7 nTPM)
- RCAN3: (immune cell enhanced, 38.3 nTPM)
- BEX5: (group enriched, 11.9 nTPM)
- FLT3LG: (group enriched, 171.5 nTPM)
- FAM149A: (immune cell enhanced, 1.2 nTPM)
- DOCK9: (group enriched, 1.9 nTPM)
- EZH2: (immune cell enhanced, 7.7 nTPM)
- TRAJ42: (group enriched, 204.1 nTPM)
- TRBV19: (group enriched, 88.7 nTPM)
- CDCA7: (immune cell enhanced, 8.8 nTPM)
- TRBV5-4: (immune cell enhanced, 116.1 nTPM)
- CEP128: (immune cell enhanced, 7.9 nTPM)
- DEPDC1B: (immune cell enhanced, 3.2 nTPM)
- PVRIG: (group enriched, 171.9 nTPM)
- HMMR: (immune cell enhanced, 1.5 nTPM)
- DTL: (immune cell enhanced, 2.0 nTPM)
- MFGE8: (immune cell enhanced, 15.9 nTPM)
- MS4A15: (immune cell enhanced, 3.2 nTPM)
- TRAC: (group enriched, 4391.5 nTPM)
- TRAJ9: (group enriched, 298.3 nTPM)
- PTPN4: (group enriched, 11.0 nTPM)
- ACVR1 (activin A receptor type 1): (immune cell enhanced, 5.6 nTPM)
- CD2: (group enriched, 656.9 nTPM)
- CD5: (immune cell enhanced, 138.6 nTPM)
- TRBJ2-7: (group enriched, 4232.8 nTPM)
- PRKCQ: (group enriched, 39.8 nTPM)
- LGALS3: (group enriched, 252.7 nTPM)
- TRAJ58: (group enriched, 57.5 nTPM)
- TRAJ32: (group enriched, 188.3 nTPM)
- ANXA2: (group enriched, 1686.0 nTPM)
- TRBV4-1: (immune cell enhanced, 177.3 nTPM)
- FANK1: (immune cell enriched, 61.4 nTPM)
- TRAJ43: (group enriched, 264.5 nTPM)
- VSIG1: (immune cell enhanced, 13.0 nTPM)
- TRAJ61: (group enriched, 7.6 nTPM)
- FBLN7: (group enriched, 36.6 nTPM)
- CD27: (immune cell enhanced, 642.1 nTPM)
- SGO1: (group enriched, 2.6 nTPM)
- RHOXF1: (immune cell enriched, 4.7 nTPM)
- TRAV1-1: (group enriched, 30.7 nTPM)
- PBX4: (group enriched, 3.1 nTPM)
- HSPA2: (immune cell enhanced, 1.2 nTPM)
- TRAV40: (group enriched, 6.4 nTPM)
- MND1: (immune cell enhanced, 1.7 nTPM)
- TRAJ23: (immune cell enhanced, 182.1 nTPM)
- LCK: (group enriched, 1617.2 nTPM)
- ANXA2R: (group enriched, 66.7 nTPM)
- TRBV20OR9-2: (group enriched, 23.4 nTPM)
- TRAJ57: (group enriched, 156.2 nTPM)
- MB21D2: (immune cell enhanced, 3.9 nTPM)
- CCR9: (group enriched, 8.2 nTPM)
- TRIB1: (group enriched, 2.8 nTPM)
- ZNRF1: (immune cell enhanced, 2.5 nTPM)
- BCAS1: (immune cell enhanced, 2.7 nTPM)
- TRBV30: (immune cell enhanced, 162.9 nTPM)
- GTSF1L: (immune cell enriched, 4.0 nTPM)
- TRAJ39: (immune cell enhanced, 158.4 nTPM)
- TRAJ56: (group enriched, 49.2 nTPM)
- NEDD4L: (immune cell enriched, 5.1 nTPM)
- ADTRP: (immune cell enhanced, 13.6 nTPM)
- TRAJ30: (group enriched, 136.3 nTPM)
- ZNF821: (group enriched, 5.7 nTPM)
- FAAH2: (immune cell enhanced, 16.7 nTPM)
- TRAJ7: (group enriched, 87.6 nTPM)
- MELK: (immune cell enriched, 1.7 nTPM)
- BTG3: (immune cell enhanced, 31.8 nTPM)
- ACTA2: (immune cell enhanced, 58.8 nTPM)
- TRAV20: (group enriched, 152.8 nTPM)
- ESCO2: (immune cell enhanced, 1.4 nTPM)
- TLCD3A (TLC domain containing 3A): (immune cell enhanced, 1.5 nTPM)
- DLGAP5: (immune cell enhanced, 5.4 nTPM)
- TRAV13-1: (immune cell enhanced, 330.5 nTPM)
- TIGIT: (immune cell enhanced, 196.2 nTPM)
- TRAJ11: (immune cell enhanced, 139.3 nTPM)
- TRBV7-2: (immune cell enhanced, 572.2 nTPM)
- TRAV18: (group enriched, 5.1 nTPM)
- TRAV21: (group enriched, 393.4 nTPM)
- C6orf52 (chromosome 6 open reading frame 52): (group enriched, 4.2 nTPM)
- TRAV17: (group enriched, 116.7 nTPM)
- MCF2L2: (immune cell enriched, 1.4 nTPM)
- GJB6: (immune cell enhanced, 2.6 nTPM)
- KCNA3: (group enriched, 8.5 nTPM)
- MEOX1: (immune cell enriched, 17.5 nTPM)
- CHN1: (group enriched, 8.5 nTPM)
- TRAJ16: (group enriched, 60.3 nTPM)
- TRAJ45: (group enriched, 207.5 nTPM)
- NCAPH: (immune cell enhanced, 6.2 nTPM)
- TRBV2: (group enriched, 123.1 nTPM)
- TRAV8-6: (group enriched, 125.4 nTPM)
- PTTG1: (immune cell enhanced, 218.7 nTPM)
- TRBV15: (group enriched, 27.8 nTPM)
- CSGALNACT1 (chondroitin sulfate N-acetylgalactosaminyltransferase 1): (immune cell enhanced, 58.0 nTPM)
- SLCO4A1: (immune cell enhanced, 1.6 nTPM)
- SPAG5: (group enriched, 5.0 nTPM)
- TRAV36DV7 (T cell receptor alpha variable 36/delta variable 7): (group enriched, 50.3 nTPM)
- ZAP70: (group enriched, 80.4 nTPM)
- CENPM: (immune cell enhanced, 51.0 nTPM)
- MAGED4: (immune cell enhanced, 5.3 nTPM)
- TRBV6-5: (immune cell enhanced, 138.3 nTPM)
- FAIM2: (immune cell enhanced, 3.0 nTPM)
- LMCD1: (immune cell enriched, 20.6 nTPM)
- TRAJ48: (group enriched, 149.7 nTPM)
- F5: (group enriched, 6.2 nTPM)
- PRKCH (protein kinase C eta): (group enriched, 80.4 nTPM)
- CEP55 (centrosomal protein 55): (immune cell enriched, 1.3 nTPM)
- SLA2: (group enriched, 33.4 nTPM)
- CDCA5: (group enriched, 2.0 nTPM)
- CCR10: (group enriched, 72.6 nTPM)
- HAPLN3: (immune cell enhanced, 51.0 nTPM)
- TRAV34: (group enriched, 16.9 nTPM)
- CD3D: (group enriched, 1629.7 nTPM)
- LAYN: (group enriched, 13.4 nTPM)
- ICOS: (immune cell enhanced, 29.2 nTPM)
- SPOCK2: (group enriched, 63.3 nTPM)
- PCLAF: (immune cell enriched, 23.6 nTPM)
- PKMYT1: (immune cell enriched, 1.3 nTPM)
- GBP5: (immune cell enhanced, 97.5 nTPM)
- CLEC2D: (group enriched, 175.8 nTPM)
- BFSP2: (immune cell enriched, 13.4 nTPM)
- DRC2: (group enriched, 4.9 nTPM)
- BIN1: (group enriched, 250.4 nTPM)
- TRBJ1-6: (immune cell enhanced, 209.7 nTPM)
- CCDC141: (immune cell enhanced, 14.4 nTPM)
- DUSP4 (dual specificity phosphatase 4): (immune cell enriched, 6.8 nTPM)
- TRAJ3: (group enriched, 199.4 nTPM)
- CD3G (CD3 gamma subunit of T-cell receptor complex): (group enriched, 200.1 nTPM)
- LBH: (group enriched, 89.5 nTPM)
- TIAM1: (immune cell enhanced, 33.6 nTPM)
- TRAV23DV6: (immune cell enhanced, 65.8 nTPM)
- TNFRSF19: (immune cell enhanced, 1.3 nTPM)
- TSHZ2: (immune cell enhanced, 2.4 nTPM)
- HACD1: (immune cell enriched, 55.9 nTPM)
- CD28: (immune cell enhanced, 102.2 nTPM)
- SEPTIN10: (immune cell enhanced, 3.6 nTPM)
- PRSS2: (group enriched, 2.9 nTPM)
- TRBV10-2 (T cell receptor beta variable 10-2): (group enriched, 24.6 nTPM)
- KIFC1: (immune cell enhanced, 1.6 nTPM)
- HKDC1: (group enriched, 5.4 nTPM)
- TRAJ22: (immune cell enhanced, 192.6 nTPM)
- CFAP95: (group enriched, 1.5 nTPM)
- LAT: (group enriched, 411.7 nTPM)
- TRAV24: (group enriched, 41.1 nTPM)
- TRBJ2-2P: (group enriched, 1286.1 nTPM)
- KALRN: (immune cell enhanced, 1.7 nTPM)
- XPNPEP2: (group enriched, 1.4 nTPM)
- TRAJ35: (group enriched, 73.6 nTPM)
- PKIA: (immune cell enhanced, 21.5 nTPM)
- CACNB3 (calcium voltage-gated channel auxiliary subunit beta 3): (immune cell enhanced, 1.8 nTPM)
- HS3ST3A1: (immune cell enhanced, 2.2 nTPM)
- CCR6: (group enriched, 52.1 nTPM)
- KCNA2: (immune cell enhanced, 1.3 nTPM)
- TRBV12-5: (group enriched, 9.9 nTPM)
- TRBV16: (group enriched, 5.8 nTPM)
- TRAV26-1 (T cell receptor alpha variable 26-1): (immune cell enhanced, 55.9 nTPM)
- GAGE12B: (immune cell enhanced, 3.0 nTPM)
- LOXL1 (lysyl oxidase like 1): (immune cell enhanced, 3.4 nTPM)
- C10orf67: (immune cell enhanced, 1.2 nTPM)
- STAC (SH3 and cysteine rich domain): (group enriched, 1.5 nTPM)
- SIRPG: (immune cell enhanced, 370.4 nTPM)
- NUF2: (immune cell enhanced, 4.3 nTPM)
- CHDH (choline dehydrogenase): (group enriched, 1.3 nTPM)
- PSAT1: (immune cell enhanced, 15.2 nTPM)
- PPP1R3F: (immune cell enriched, 9.4 nTPM)
- GPR15: (group enriched, 12.2 nTPM)
- TRBV7-6: (group enriched, 86.4 nTPM)
- TRBV10-3: (immune cell enhanced, 203.8 nTPM)
- RGS1: (group enriched, 21.9 nTPM)
- TIMD4: (group enriched, 4.0 nTPM)
- TRIM69: (immune cell enriched, 4.3 nTPM)
- TRAV27: (group enriched, 82.1 nTPM)
- TRAJ5: (group enriched, 245.3 nTPM)
- FKBP1B: (immune cell enhanced, 2.8 nTPM)
- TRAJ34: (group enriched, 203.3 nTPM)
- EPHX2: (group enriched, 29.7 nTPM)
- TRAJ25: (group enriched, 7.6 nTPM)
- CDKN3: (immune cell enhanced, 19.3 nTPM)
- TRBV20-1: (immune cell enhanced, 355.4 nTPM)
- METTL27: (immune cell enhanced, 6.4 nTPM)
- ZNF80: (immune cell enhanced, 1.2 nTPM)
- TRAV6: (group enriched, 59.8 nTPM)
- TRBV5-5 (T cell receptor beta variable 5-5): (group enriched, 42.1 nTPM)
- STAM: (immune cell enhanced, 76.7 nTPM)
- CDKN2A: (immune cell enhanced, 37.5 nTPM)
- ETV7: (immune cell enhanced, 16.4 nTPM)
- H2AC14: (immune cell enhanced, 2.8 nTPM)
- TK1: (immune cell enhanced, 34.1 nTPM)
- PLCG1: (group enriched, 3.8 nTPM)
- CD70 (CD70 molecule): (immune cell enhanced, 44.3 nTPM)
- TRAJ40: (group enriched, 244.9 nTPM)
- PM20D1: (immune cell enhanced, 2.2 nTPM)
- AQP3: (immune cell enhanced, 205.9 nTPM)
- TRAJ4: (group enriched, 273.9 nTPM)
- TRBV10-1: (group enriched, 9.5 nTPM)
- TRBJ2-3: (group enriched, 2323.3 nTPM)
- TRAV19: (group enriched, 24.0 nTPM)
- TRAV39: (group enriched, 36.8 nTPM)
- DMTN: (group enriched, 3.2 nTPM)
- PLK1 (polo like kinase 1): (immune cell enriched, 5.7 nTPM)
- OCM: (immune cell enhanced, 2.7 nTPM)
- PYHIN1: (group enriched, 67.4 nTPM)
- TBC1D4: (immune cell enhanced, 25.0 nTPM)
- IL23A: (group enriched, 15.6 nTPM)
- TNFRSF18: (group enriched, 72.0 nTPM)
- RAD54L: (immune cell enhanced, 1.1 nTPM)
- KIF20A: (group enriched, 2.5 nTPM)
- LRIG1: (immune cell enhanced, 1.1 nTPM)
- TMEM244: (immune cell enhanced, 1.6 nTPM)
- FOXP3 (forkhead box P3): (immune cell enriched, 52.0 nTPM)
- DUSP16 (dual specificity phosphatase 16): (immune cell enhanced, 3.9 nTPM)
- LMNA: (immune cell enhanced, 98.9 nTPM)
- GINS2: (immune cell enhanced, 8.5 nTPM)
- TRBJ1-3: (immune cell enhanced, 172.5 nTPM)
- TRBJ2-2: (group enriched, 724.2 nTPM)
- JAKMIP1: (group enriched, 36.5 nTPM)
- FBXO32: (group enriched, 3.8 nTPM)
- GPR25: (immune cell enhanced, 44.3 nTPM)
- TRAV25: (group enriched, 49.5 nTPM)
- CPA5: (group enriched, 56.6 nTPM)
- TRBC1: (immune cell enhanced, 3241.7 nTPM)
- TRAV22: (immune cell enhanced, 59.8 nTPM)
- TRBV12-4: (group enriched, 54.6 nTPM)
- TRBV7-4: (immune cell enhanced, 2.9 nTPM)
- GPA33: (immune cell enhanced, 19.6 nTPM)
- TRAJ36: (group enriched, 117.2 nTPM)
- TTK: (immune cell enhanced, 1.2 nTPM)
- BCL11B: (group enriched, 2.1 nTPM)
- TRAV8-4: (group enriched, 235.9 nTPM)
- TRAV8-3: (immune cell enhanced, 153.7 nTPM)
- GNG8: (immune cell enhanced, 3.2 nTPM)
- ZFP37: (immune cell enhanced, 2.4 nTPM)
- H3C8: (immune cell enhanced, 1.2 nTPM)
- IKZF4: (immune cell enriched, 1.9 nTPM)
- RNF214: (immune cell enhanced, 20.6 nTPM)
- TRAJ41: (group enriched, 90.6 nTPM)
- RLN2 (relaxin 2): (group enriched, 1.4 nTPM)
- TRBJ1-2: (group enriched, 803.6 nTPM)
- TRBV7-9: (group enriched, 95.3 nTPM)
- TRAV13-2: (group enriched, 115.2 nTPM)
- TRBV28: (immune cell enhanced, 155.2 nTPM)
- TRAJ14: (group enriched, 13.8 nTPM)
- TRBJ1-1: (immune cell enhanced, 1114.2 nTPM)
- C20orf204: (group enriched, 1.5 nTPM)
- RALGDS: (group enriched, 20.8 nTPM)
- PMCH: (immune cell enriched, 9.6 nTPM)
- CRIP2: (group enriched, 116.0 nTPM)
- TRAJ31: (group enriched, 170.3 nTPM)
- TRBV5-7: (immune cell enhanced, 1.3 nTPM)
- ENSG00000290184: (immune cell enriched, 2.0 nTPM)
- CDC20: (group enriched, 11.6 nTPM)
- TRAJ26: (group enriched, 152.1 nTPM)
- LY9: (group enriched, 80.5 nTPM)
- TNFRSF25: (group enriched, 7.9 nTPM)
- TRBC2: (immune cell enhanced, 76.2 nTPM)
- FAM174B: (immune cell enhanced, 8.9 nTPM)
- HJURP: (immune cell enhanced, 1.2 nTPM)
- CTLA4: (immune cell enriched, 42.6 nTPM)
- ENO2 (enolase 2): (group enriched, 7.5 nTPM)
- MT1F (metallothionein 1F): (group enriched, 89.5 nTPM)
- HTR2B: (group enriched, 1.0 nTPM)
- EPHA4: (group enriched, 1.2 nTPM)

Gene class: Elevated expression in T-reg (blood cell)
